Gene list: TAL1 20887958 ChIP-Seq HPC-7 Mouse
Species: Mus musculus
Database: Enrichr library ChEA 2022
Study: PMID:20887958
Set type: target genes near binding peaks of a transcription factor in ChIP experiments
Resource: https://maayanlab.cloud/chea3/

Genes (1584):
Cd164, Alg1, Ltc4s, Keap1, Slc61a1, Thap1, Cpt1a, Abcc1, Afg2a, Tmco4, Hemgn, Nme7, Polr3k, Mrpl28, Ugt1a1, Dtwd1, Med20, Map1lc3b, Chchd1, Eif2d, Hnrnpul2, Vamp8, Krcc1, Nop2, Mrps24,
Cog8, Sltm, Bsg, Eif1, Polr2b, Cdt1, Rps14, Nek2, Usp40, Tpst2, Ndufb10, Ndufs8, Ptgs1, Pnn, Farsa, Fam117a, Rassf4, Klhl12, Larp4, Kcnj14, Psmd12, Nup188, Cd38, Snip1, Sin3b,
Hemk2, Dcaf13, Nme6, Pgp, Serbp1, Mfsd11, Gemin6, Casp3, Rpl11, Ubb, Vcl, Krtcap2, Xpo5, Ptgds, Obscn, Nufip2, Zfp1, Trappc9, Usp5, Ccdc59, Ppp1r15b, Ube2f, Sik3, Csnk2b, Rps5,
S1pr5, Plekha4, Usp54, Mrps10, Nde1, Shroom3, Papss1, Fut7, Tank, Mapk14, Elk3, Sox4, Uevld, Pole3, Ldha, F11r, Pdcd11, Ache, Mon1b, Gtf2h5, Usp39, Sec23ip, Cul7, Rps12, Kdm5a, Rbp2,
Atg4c, Creb1, Rgs1, Rfk, Gp1ba, Tcp1, Glp1r, Ifngr2, Bend4, Ube2d3, Trim8, Bin3, Lims1, Rps23, Zbtb41, Pi16, Bco2, Chpf, Cutc, Kbtbd4, Ran, Uqcr11, Rps6kl1, Epor, Stx6,
Arl4a, Hcfc2, Srebf2, Gtf2ird2, Sdccag8, Ddah2, Bax, Ptgir, Ica1, Tmem135, Rnf4, Myl6b, Ptbp1, Dhx16, Bola1, Pcbp1, Osbpl8, Wasf2, Exosc7, Mta3, Paqr7, Sgcb, Rhbdd3, Nadk, Gtf2h4,
Dars2, Znrf4, Zyx, Tekt2, Fermt3, Erp27, Smg1, Klhl9, Il1r1, Alg14, Dus3l, Hdhd2, Lpgat1, Dixdc1, Eaf1, Polr2e, Jtb, Gorab, Prelid1, Glrx3, Chchd7, Gipc1, Msh6, Mrpl53, Syde2,
Serf2, Ywhah, Copz1, Vdac2, Mphosph8, Hspe1, Nudt1, Zfp36l2, Mapk1ip1l, Riok2, Mcm3ap, Wnk4, Dusp4, Prkdc, Hspbp1, Xrn2, Scamp5, Acot7, Uap1l1, Capza2, Iscu, Atp6v0a2, Phkb, Xtbd1, Thoc5,
Tmc8, Sucnr1, Tbc1d10a, Actr8, Hal, Nucks1, Pdpk1, Pstpip1, Ddit4, Stk16, Thada, Fubp1, Zscan2, Rpl18, Rps20, Prr7, Gnb1l, Usp33, Bola3, Irf2, Fads2, Lipt2, Rab35, Mcee, Birc5,
Gem, Paip2, Cpeb2, Hnrnph3, Chek2, Mtdh, Rec8, Acly, Immt, Il17ra, Atf2, Gcnt1, Cdkn1a, Copb2, Sar1a, Stk11, Zscan10, Tmco1, Sf3a2, Slc25a4, Sec62, Abi3, Pigm, Herpud1, Flnc,
Leprot, Card10, Rsbn1l, Vasp, Itgb3, Nars2, Rabep2, Tspo2, Ccdc137, Setd5, Lpxn, Cep68, Agfg1, Ugcg, Pdcl3, Cct7, Rps6, Crk, Thumpd3, Fkbp8, Ndufa11, Chd1, Zbtb3, Ythdc1, Fancf,
Sypl2, Mycn, Hmga1, Tnnt1, Slc2a1, Hibch, Ccdc57, Dusp28, Clk2, Hsf1, Atp6v1c1, Kirrel2, Fbxl22, Lbh, Tmx1, Slc36a3, Dhtkd1, Stip1, Anapc4, Ccdc127, Anapc11, Ppan, Gpsm3, Mrps31, Fos,
Itpr1, Kif22, Memo1, Tiprl, Ewsr1, Flot1, Dmxl1, Dync1h1, Sike1, P2rx1, Unc119, Plin4, Pitpnb, Hspa1b, Smc3, Rabif, Slc30a6, Rsrc1, Camkk2, Nfix, Neurl3, Limd2, Mrpl23, Tuba4a, Tatdn2,
Nos3, Fbxo42, Cdh5, Bzw1, Dbnl, Xrcc6, Man2a1, Tnfaip8l1, Agbl5, Etv6, Pnpla7, Raly, Cs, Relb, Prnp, Rnf170, Med29, Alg11, Rasal1, Ep300, Rbbp5, Chaf1a, Lsm1, Ttc39a, Ccr10,
Rnft1, Usp8, Acvr1b, Xpo1, Ezh1, Slfn14, Mgat5, Cks2, Tmsb10, Rrn3, Scamp3, Tuba1c, Fmnl1, Trmt2a, Rpl6, Mafk, Klf6, Creb3, Rhob, Thoc1, Haus5, Ebag9, Pak4, Rnf180, Tle2,
Def6, Smarcc1, Astl, Cmtm6, Colq, Ndufa6, Sh3bgrl3, Cln5, Mrpl4, Cd244a, Mrps7, G3bp1, Arvcf, Snta1, Fbxo30, Agpat5, Pfdn2, Ncoa4, Unc50, Timm8b, Ptpn9, Frmd8, Ndufa7, Txnrd1, Lias,
Clasp1, Psme4, Wdr24, Nop56, Cstf2, Maf1, Tex9, Aven, Rnf166, Rhot1, Rab5a, Fus, Bnc1, Runx3, Arl8b, Ppp2ca, Crybb1, Bfar, Dok2, Cebpa, Gtf2h3, Etfb, Jak1, Slain2, Mylip,
Atf4, Bccip, Ankrd13a, Usp4, Naca, Ormdl3, Wdr75, Ddx6, Morc3, Gtf2b, Zcchc7, Sft2d3, Elk4, Slc35b4, Mex3b, Lpcat2, Emp3, Atxn2, Ttyh2, Gna13, B9d2, Il1rl1, Ing5, Meaf6, Cap2,
Snupn, Bnip1, Rpusd4, Tox4, Cnbp, Pgap3, Zc3h15, B4galt3, Fbxo22, Ccdc78, Rpl37a, Parp16, Ube2s, Rps25, Uspl1, Upp1, Srp9, Junb, Dnajc5, Rnaseh1, Calml4, Rps9, Klhdc1, Hspa4, Romo1,
Pecr, Rpl3, Lta, Atp6v1g2, Snapc5, Ube2m, Sergef, Hrh2, Zfpm1, Odf2l, Nop58, Cyth4, Ctsb, Lsm4, Fnip1, Cd63, Lmnb2, Ssbp1, Rgs2, Tbc1d30, Gadd45b, Ndufb3, Tbc1d1, Ccnc, Pisd,
Ttc1, Brpf3, Snapin, Fgfr1op2, Sod2, Fancm, Slc32a1, Slc12a7, Scaf1, Plscr3, Dusp5, S100a1, Rnf103, Rdh13, Galns, Cfl1, Myo1c, Mdc1, Arpc1b, Lfng, Tmem107, Rtkn, Cnn3, Dyrk3, Egr1,
Cryba4, Mrpl38, Vim, Prmt7, Zbtb44, Ormdl1, Prr13, Pura, Pfn1, Bivm, Birc6, P2ry14, Ptp4a2, Atg16l1, Frat2, Pik3c2b, Hif1a, Gnpat, Ier2, Eif4a2, Ccdc112, Tbc1d19, Rcn3, Lrrc59, Msl1,
Fam120b, Lst1, Creg2, Ccdc9, Edc4, Rad1, Pigv, Rpe, Fam43a, Ubr7, Mgat2, Gmppa, Psmd13, Upf3a, Mpo, Paf1, Mef2d, Ddx59, Crebzf, Slc25a39, Arhgef1, Pih1d1, Tal1, Rpl10a, Slco4a1,
Rpl36, Adpgk, Eef2, Vdac1, Pank2, Ccdc51, Lyar, Enoph1, Prdx1, Tmem14a, Ptafr, Abhd2, Arf6, Opa3, Fosl2, Atp2a3, Elp2, Dnajb1, Shank3, Banp, Klhl22, Sf3a3, Cic, Set, Arid3b,
Slc7a6, Rplp2, Ddr2, Odc1, Hcfc1r1, Odf4, Thap7, Mrps14, Pml, Lpar5, Lrrfip2, Cab39, Apol6, Nfu1, Rnf19b, Pbx1, Fam53c, Rps10, Mbnl1, Ceacam19, Aldh16a1, Fam133b, Slc41a3, Chmp5, Tnfsf9,
Pex16, Kbtbd7, Cxcr4, Cnn2, Pdia3, Psen1, Cabp1, Nherf1, Cklf, Gna11, Fxr2, Zcchc2, Trim27, Csrp1, Stradb, Ergic1, Ppia, Eif4a1, Gtf2f1, Ipo7, Palm, Btg2, Prpf19, Bysl, Epb41l4a,
Btg1, Sh2b1, Uba52, Rrp1, Mrpl1, Commd9, Pomp, Bloc1s1, Ufsp1, Kit, Fem1a, Armc9, Ift20, Tmem175, Dnm2, Rps26, Ccm2, Tmem185b, Tmem80, Hexim1, Pkdrej, Btaf1, Matn1, Mcoln1, Ubxn11,
Ubn1, Dct, Ube2t, Pnrc2, Csf2rb, Sdf4, Eef1a1, Ubxn2a, Nudt9, Rxrb, Tmsb4x, Mrpl37, Map2k7, Pf4, Ube2q2, Tpp2, Cdk6, Kctd20, Lsm2, Dnajb9, Ppp3ca, Ccr7, Nudt16l1, Mdh2, Gorasp2,
Pde10a, Tsc22d2, Ubtd2, Arrdc3, Nxf1, Tm9sf2, Exosc3, Ndufc1, Map2k3, Gp9, Abhd11, Grap2, Cox11, Rpl4, Zbtb11, Cebpe, Vamp4, Rragc, Ube2g1, Laptm4a, Klhl21, Rpl27a, Gfod1, Kdm5b, Nomo1,
Spred1, Ddx3x, Atp6v0c, Rpl28, Sertad1, Arhgef2, Ino80c, Elac2, Supt3, Dhrs3, Dusp1, Phlda1, Fhl3, Btbd1, Cxxc5, Eny2, Cox5a, Ahdc1, Matr3, Tomm6, Icam2, Asxl2, Ppp1r10, Tpm4, Rcn2,
Gigyf2, Akap9, Jag2, Vps52, Unc45b, Apc, Tfrc, Ddx54, Ano7, Mrpl2, Capn10, Ube2g2, Sos2, Mllt10, Mtf2, Emilin1, Tmem70, Dcakd, Setd4, Slc39a1, Mgat1, Snrnp35, Btnl9, Midn, Cnih4,
Slc35e1, Tnrc6b, Rpl7a, Esyt2, Arrb2, Arpc5l, Atad2b, Add2, Csf1r, Msh2, Hspa12b, Zcwpw1, Yipf3, Txnl4a, Arid5a, Rab38, Gchfr, Tmem177, Nsun2, Arfgap1, Rpl14, Ppm1b, Cdk12, Cct4, Nodal,
Cbx3, Senp3, Nol10, Insig1, Ldlr, Asb6, Cbx1, Cox17, Gata2, Ltb, Tab1, Klc2, Fbxo46, Arl15, Pbrm1, Epn1, Gpx4, Poldip2, Dazap1, Tnfrsf21, Cdk17, Rc3h1, Cd84, Psmd2, Clec1a,
Nfkbie, Dnajb8, Aacs, Ube2n, Myh3, Rpl26, Uqcrq, Mgst2, Optc, Ranbp2, Exosc6, Ggnbp2, Stmn1, Arrb1, Mmd, Eif5b, Tpp1, Dusp2, Peli1, Slc20a1, Hcst, Hes6, Pdia6, Mgat4b, Lyn,
Pygo2, Ndufb6, Scly, Leng8, Lhx2, Zc3h6, Bmp8a, Ndufs7, Ccl7, Ubl7, Sla2, F2rl2, Atp13a1, Pmpca, Patz1, Ddx55, Rps21, Herc2, Zmat5, Cnr2, Nt5dc3, Abhd15, Drc8, Faf1, Gimap6,
Fam181b, Itgal, Ier3, Ikzf1, Rtf1, Srl, Scamp4, Mtg1, Ipp, Ankrd17, Ppif, Ccrl2, Scamp2, Ndufb9, Cnst, Dclre1b, Zmym6, Stk25, Ptgr2, Prkce, Irf2bp2, Tagln2, Ganc, Adam10, Zfc3h1,
Hmox2, Smtnl2, Ing1, Igfbp4, Arhgdia, Ppp1r9b, Dtx2, Hspa8, Clint1, Ndfip1, Cd48, Nup93, Wdr5, Nab2, Clta, Serpinb12, Esam, Lrrc24, Arl6ip6, Snn, Tgfbr1, Spns1, Zfp36, Abi2, Gadd45g,
Ttc19, Klhdc3, Taok3, Xpot, Ostm1, Creg1, Pip5k1c, Hnrnpl, Paqr8, Sec22c, Tnfrsf12a, Smg5, Cox4i1, Ddx11, Cflar, Cdc42se1, Oaz2, Nutf2, Klc1, Kiss1r, Son, Trim35, Lyl1, Nsmce1, Ssh1,
Hint1, Rnf34, Myd88, Aup1, Epha1, Pcsk7, Atp11b, Safb, Atf1, Ctnnb1, Ankrd37, Nfkbid, Cwf19l1, Gfpt1, Fadd, Eif2b3, Agpat1, Hif1an, Adipor1, Parp1, Zc3h7a, Lrp8, Coq9, Wbp2, Padi3,
Adamts4, Ddx52, Acad10, Pdcd7, Tut1, Dock8, Ankrd16, Uhrf2, Atg4d, Zbtb9, Eif2a, Prepl, Arid2, Pcna, Zdhhc4, Slc18a2, Lss, Ap2a2, Enc1, Ppp1r12a, Cdc20, Pet117, Brca1, Prr3, St7l,
Pdss1, Gtf2a2, Pdrg1, Tipin, Acbd6, Nmnat3, Cela1, Sft2d1, Cnot8, Ndufb2, Ccnd3, Myo1f, Mcm6, Rcor2, Ocel1, Ssu72, Ap3b1, Mrpl44, Aldh9a1, Mtch2, Rps3, Git1, Tbp, Psme3, Jak3,
Rpl31, Smo, Stk4, Nfkbil1, Slc26a11, Acap3, Camk2g, Arpc2, Cct3, Ubc, Kdelr2, Vegfb, Ddx5, Slc11a1, Itgb1, Zfat, Ptar1, Pcbd2, Map3k6, Cbfa2t3, Tmem123, Cited2, Lpo, Stk38, Trappc6a,
Treml1, Fkbp1a, Agap2, Dapk3, Rps17, Capza1, Nr1h4, Tuba8, Ucp2, Lrrc41, Cuta, Pip5k1a, Tax1bp3, Imp3, Pkd1, Rft1, Clk4, Jund, Dusp6, Dnaja3, Dhcr24, Yod1, Gimap1, Nhlrc4, Fau,
Fam72a, Rplp0, Rps27, Slc30a9, Pcif1, D2hgdh, Zfand3, S1pr4, Spns2, Bpgm, Actb, Havcr2, Tmem129, Trem1, Ankra2, Hdac3, Kif17, Ttc32, Nisch, Tubgcp4, Ptcra, Rars2, Rab26, Kcnc1, Tmem223,
Plscr2, Clic1, Fbxl14, Micall2, Hspa5, Dcaf17, Dpm1, C2cd3, Trrap, Mios, Ivns1abp, Ppa2, Capn13, Rcc1, Bmpr2, Olfml2b, Etnk1, Dennd4b, Ngly1, Cdk4, Dr1, Cdcp2, Ifnar1, Ms4a2, Dnaaf19,
Nubp1, Inpp5d, Tpd52l1, Prdx2, Dock3, Tob1, Cep70, Tymp, Dnaja2, Cdk10, Clec4g, Pld4, Ttc27, Lpin1, Ptma, Slc35b2, Map4k2, Lyrm2, Jun, Tbc1d9b, Pten, Mpg, Sf3b5, Rab3gap1, Topbp1,
Nup50, Trim28, Arid1b, Ehd2, Pwwp2a, Eml4, Snrpg, Tmem179b, Sephs2, Slc35f5, Grpel1, Ier5, Pou2af1, Stat4, Dohh, Mapda, Ncoa3, Ubr4, Relt, Tor1aip2, Zzz3, Rpl35a, Rpl17, Uso1, Treml2,
Rpl10, Impdh2, Calr, Uchl5, Rnps1, Arl8a, Rnf135, Baiap2, Tm2d2, Tecr, Smg6, Gsk3b, Stard7, Mtmr2, Ankrd9, Apbb3, Rpl19, Atpaf1, Taf12, Cyp20a1, Mars2, Hsp90ab1, Orai3, Lats1, Rpsa,
Ddit3, Vpreb1a, Adat1, Bclaf1, Hnrnpa2b1, Slc30a1, Kpna1, Ccng2, Map3k2, Tbc1d22a, Tpr, Neurl4, Fut8, Copa, Hnrnph1, Pkdcc, Zfand5, Uba7, Chst12, Nt5c2, Pax6, Tmem203, Rab18, Wiz, Akap8l,
Cops7b, Puf60, Wdr19, Sumo3, Marcksl1, Psmb3, Coro7, Rabl3, Zfp3, Neil2, Gpbp1l1, Il18rap, Msto1, Gtpbp2, Fndc8, Polr3e, Mrpl30, Erap1, Cirbp, Rlbp1, Hmgb2, Ankrd13c, Cdc37l1, Slc37a4, Prkrip1,
Notch2, Ankhd1, Mllt11, Fth1, Tmem9, Dennd4c, Fbxw2, Rdh14, Saxo6, Sfpq, Ncapd2, Patl2, Dcaf8, Srrm2, Dntt, Anapc13, Mrpl52, Scai, Ankrd27, Psmd11, Itgb2, Pxmp2, Lipt1, Samd14, Cd34,
Wipi2, Stat3, Dpp9, Eef1b2, Gpr26, Gin1, Ccnl2, Akap3, Slc9a1, Tnrc6c, Mcph1, Homer3, Sdhaf1, Apip, Bbs10, Tax1bp1, Calm1, B3gnt7, Kif21b, Clec11a, Mtfmt, Cd81, Comtd1, Rock2, Map3k14,
Gpbar1, Nfe2, Fbl, Abcc4, Clp1, Mrps27, Sumf2, Zswim3, Map3k5, Mrpl12, Chmp6, Fance, Urb2, Nudcd2, Glo1, Ptpn1, Pitpna, Arl5b, Sesn1, Thap6, Mrps35, Pcbp2, Fbxl8, Vav1, Ppid,
Taf5, Atp13a2, Taf1d, Arpc5, Cage1, Ilf2, Exoc7, Mtif2, Pfn3, Zbed4, Dscc1, Ppp1r16b, Eif4enif1, Rraga, Slc25a45, Cd28, Mib1, Arl1, Swap70, Tyw1, Usp10, Wdr43, Ncbp1, Chka, Nrbp2,
Cpa6, Xrra1, Sgip1, Dck, Eif4e2, Actg1, Hhex, Tbcc, Clec4d, Eif5, Pdlim2, F2rl3, Rps7, Itga5, Raver1, Naa20, Dynll1, Ppp2r1a, Slc25a44, Mtf1, Ppm1g, Leng9, Lix1, Pim1, Pik3r3,
Map4k4, Otud4, Ttc23, Prpf4b, Aars2, Psma6, Glul, Luzp1, Taco1, Purb, Chrac1, Hars2, Mta2, Mrps34, Rapgef6, Tox2, Atic, Apoe, Pms2, Srp19, Tmed9, Rnase4, Ppp1r14b, Pan3, Axin1,
Elf1, Dcp1b, Egfl7, Stk40, Rpl13, Orai2, Mafb, Nav1, Ctse, Eif3b, Pikfyve, Strap, Dennd2c, Slc35d3, Rbpms2, Rab19, Coasy, Wdr90, Pdss2, Slc39a9, Psmc6, Il10ra, Prpf4, Tmem184a, Mcl1,
Htr2a, Ddx41, Nup37, Itln1, Xkr7, Elmo1, Palld, Tnik, Trim41, Slc20a2, Clpp, Pdgfrb, Jagn1, Bahcc1, Slc16a1, Cxcr3, Hnrnpa0, Tnfrsf11b, Rpl8, Erbb3, Rps15, Laptm5, Yy1, Cdkn2d, Nop10,
Dhrs11, Usp11, Zdhhc24, Rbm27, Tspan32, Fndc5, Rbm25, Mknk2, Rab40b, Hspb9, Etv3, Brca2, Smc6, Hexim2, Mogs, Nceh1, Pdcd1, Rhag, Mpz, Cpt2, Lpin2, Utp23, Mcts2, Spo11, Ephb2,
Rgl2, Tmem60, Pkmyt1, Gas7, Rcbtb2, Nsl1, Poldip3, Hyi, Gdi1, Yipf4, Ptpn7, Scube1, Slc25a1, Rbm38, Mcfd2, Yrdc, Fabp12, Smarcd1, Slc19a2, Myadm, Tbc1d13, C1d, U2af1, Nol12, Rab11fip3,
Luc7l, Rpl12, Nucleolin, Smarcc2, Socs4, Usp24, Rps18, Rnf8, Mrps23, Pigg, Rhbdl1, Ints7, Cggbp1, Rps19, Sap130, Lonp1, Depdc1b, Furin, Vwa1, Hmg20a, Ptpre, Errfi1, Rpl41, Ccnt2, Ptdss1,
Rpl27, Asb1, Sdcbp, Pfkm, Med21, Tas1r1, Gpx1, Pomt1, Lin9, Gbx2, Hjurp, Padi1, Taf13, Plscr1, Por, Smcr8, Cmtm7, Mybbp1a, Usf1, Parvb, Caprin1, Ubash3a, Rpp25, Mnt, Kcnn1,
Numa1, Acot4, Ninj1, Clec5a, Kntc1, Pus1, B2m, Rab33b, Psmd7, Aip, Haao, Eif3j1, Tmc4, Ccdc30, Armc5, Tkt, Slc9d1, Ppp1r7, Add1, Tnk1, Tacc3, Atp7a, Tor1b, Ptges3, Lrrc8b,
Edem3, Tgfb1, Mrps15, Abl2, Map2k2, Rdm1, Secisbp2, Pitrm1
